ZNF660 (zinc finger protein 660)
Homo sapiens, ChEA3 tissue library, adipose

Content: genes co-expressed with the factor in samples of this tissue

Co-expressed genes (300):
ZNF713, FAM227A, RPAP2, PGM5P2, SFT2D2, RASEF, FRK, LRRC57, GPR82, NEDD4, AL023806.1, MIPOL1, ZKSCAN3, OR7D2, OLA1P3, PDE6A, ATP10B, KPNA5, RNFT2, CYB5R5, ZNF665, FAM228B, C2orf81, TNFRSF9, NOPCHAP1,
RP5-1000K24.2, TBC1D32, UNC80, SPINK9, KIAA1328, NCMAP, VPS13B, SLC35E3, LINC02898, ATP9B, ANKRD36BP2, RP11-169L17.3, CCDC125, TMEM45A, MCF2L2, HELB, LIN28A, RP11-455G16.1, CNKSR3, IYD, FBXL18, C2CD3, DPY19L2P2, SLC27A5, PEX26,
BLOC1S6, ADGRF1, ALG11, ACBD7, CCDC122, ZC3H11D, SLC6A20, SPIRE2, FSIP2, GSG1, GLB1L3, CYP3A5, SULT1B1, ATXN3, SLC60A2, MTRFR, ZNF774, HTN3, ADAMTSL3, ZNF670-ZNF695, WDPCP, FTO, C4BPB, ABI2, CFAP251,
ARHGEF9, P2RX5-TAX1BP3, INTU, CCDC30, ACKR2, AC008072.1, ASB3, ASTN2, ZFP42, FAM241A, STK33, RP11-58E21.1, KYNU, PATE4, MAB21L3, CTB-134H23.3, TBC1D8B, PPP5D1P, DENND2C, TEX9, CA5A, REL, HTN1, NIBAN3, DCDC1,
TMEM236, C4orf36, KIAA2012, EYS, NOS1, CFAP74, ADGRD2, RP11-526A4.1, RP11-44D5.1, GYG2P1, GADL1, BCAS4, TCF23, TMEM212, BCL2L14, AC016712.1, FUT2, ZNF519, KCNJ6, C12orf76, OPHN1, RP11-10O17.1, MORC4, KCNA7, PDE4C,
KIF6, ZNF585B, PCDHA9, CYSLTR1, ZNF556, CFAP54, HYKK, OR7E94P, PLEKHD1, RP11-153M7.3, L2HGDH, MAP3K13, AC110926.4, SLC13A5, STMND1, TCAF2, UTS2B, MYLK3, FBXL20, IDO2, NPAP1, RP11-231P20.2, NBPF9, HAMP, PTGES3L,
ORC4, ODF2L, MBD5, PACRGL, HYPK, GNG4, TCEANC2, SH2D3A, CFAP97D1, ZNF793, ZNF620, GOSR1, SLC19A4P, LRRK1, SHISA9, RP11-648O15.1, CTCFL, LRRTM4, XRCC2, TMEM182, SPDYE16, ZNF470, ST8SIA5, WDR72, ZNF716,
AKR1B15, UPB1, AK9, XPNPEP3, ZNF562, PCDHB11, ZNF554, GABPB2, SPEF2, ANXA13, IRGQ, ACOXL, UGT1A1, FIRRM, MAST1, ALOX12P2, ZNF347, CNOT4, PCDH11X, AP1S3, PARP15, SLC28A2, RP4-701O16.5, RPS6KA5, POU2AF1,
ZNF814, ZFHX4, AP005901.1, CYB5R4, MAS1, MTCO1P1, ACSM2B, HRG, ASB18, CLASP1, ACSM2A, TMEM116, GMEB1, CYP3A43, MOBP, SGSM1, USP8, RDH16, SPIB, RHBG, EYA3, AC010287.1, CTD-2521M24.4, ABCC9, NOS2P3,
PCDHA4, ZNF667, ZNF674, ZNF724, TMEM52B, RP11-820K3.3, WFDC1, GABRB2, LRTOMT, CDC20B, PCDH11Y, RP11-809N15.3, GRM6, CA6, TSPAN10, NWD1, DNAH7, AC111200.2, CYP2B6, SPC25, DAND5, ZNF714, ADAM3A, ABHD12B, AGBL1,
RP11-624J6.2, TYW5, MPV17L, PLA2G2C, CRX, FAM47E, ATP1B4, RNF222, MYOM3, CLNK, SLCO1A2, MTPAP, MYT1L, ERC1, ANKLE1, AL356289.1, PRDM7, SULT2A1, C12orf60, RP11-124L9.2, LDHAL6CP, ORAI2, LYPD5, OPRD1, CFAP92,
USF3, CYP4F8, LPAL2, IGHVII-30-43, RP1-274L7.4, IZUMO2, CEACAM22P, PRR19, CTD-2311M21.2, TTC34, MDS2, INO80C, QTRT2, HTRA4, SLFN12L, C5AR2, OR4A14P, CDH8, CHRNB4, ARL10, ZNF8, CCDC150, RP11-2I17.1, ZNF587, CYP27C1
